Organism: Schizosaccharomyces pombe
Source: Gene Ontology annotations
Aspect: molecular function
Evidence codes: IBA biological aspect of ancestor

Genes annotated directly (2):
- rei1 (ribosome biogenesis protein): enables, IBA
- rix7 (AAA family ATPase Rix7): enables, IBA

GO term: preribosome binding
Binding to a preribosome.
Identifier: GO:1990275
Parent terms: is a ribonucleoprotein complex binding
